Compound: PD231794
Species: Homo sapiens
Database: Probes & Drugs

Targets (6):
- AMPC: biochemical pActivity 6.5
- GAA (alpha glucosidase): biochemical pActivity 4.25
- HTT (huntingtin): biochemical pActivity 4.7
- LMNA (lamin A/C): biochemical pActivity 4.7
- MAPT (microtubule associated protein tau): biochemical pActivity 4.78
- RORC (RAR related orphan receptor C): biochemical pActivity 4.55
